# hippocampus development

Organism: Rattus norvegicus
Source: Gene Ontology annotations
Aspect: biological process
Evidence codes: IDA direct assay; IEA electronic annotation; IEP expression pattern; ISO sequence orthology; ISS sequence or structural similarity

The progression of the hippocampus over time from its initial formation until its mature state.

Genes annotated directly (59):
- Ppp1r9b (protein phosphatase 1, regulatory subunit 9B): involved in, IEP PMID:21123436
- Nefh (neurofilament heavy chain): involved in, IEP PMID:14620872
- Sema6b (semaphorin 6B): involved in, ISS; ISO
- Htr5a (5-hydroxytryptamine receptor 5A): involved in, IEP PMID:16572590
- Slc17a6 (solute carrier family 17 member 6): involved in, IEP PMID:18502731
- Hsd17b3 (hydroxysteroid (17-beta) dehydrogenase 3): involved in, IEP PMID:21047951
- Ncoa1 (nuclear receptor coactivator 1): involved in, IEP PMID:22085911
- Pebp1 (phosphatidylethanolamine binding protein 1): involved in, IEP PMID:18493952
- Nme1 (NME/NM23 nucleoside diphosphate kinase 1): involved in, IEP PMID:18493952
- Xrn2 (5'-3' exoribonuclease 2): involved in, IEP PMID:23933240
- Phlpp1 (PH domain and leucine rich repeat protein phosphatase 1): involved in, IEP PMID:20819118
- Akr1c14 (aldo-keto reductase family 1, member C14): involved in, IEP PMID:21047951
- Akap5 (A-kinase anchoring protein 5): involved in, IEP PMID:19535604
- Nog (noggin): involved in, IEP PMID:15171992
- Srd5a2 (steroid 5 alpha-reductase 2): involved in, IEP PMID:21047951
- Atp2b4 (ATPase plasma membrane Ca2+ transporting 4): involved in, IEP PMID:16200642
- Fez1 (fasciculation and elongation protein zeta 1): involved in, IEP PMID:14992819
- Casp3 (caspase 3): involved in, IEP PMID:18459132
- Hnrnpk (heterogeneous nuclear ribonucleoprotein K): involved in, IEP PMID:22102872
- Cfl1 (cofilin 1): involved in, IEP PMID:27073215
- Tsku (tsukushi, small leucine rich proteoglycan): involved in, ISS; ISO
- Srd5a1 (steroid 5 alpha-reductase 1): involved in, IEP PMID:8770891
- Kif5a (kinesin family member 5A): involved in, IEP PMID:9349526
- Rara (retinoic acid receptor, alpha): involved in, IEP PMID:18619947
- Grin3a (glutamate ionotropic receptor NMDA type subunit 3A): involved in, IEP PMID:25231980
- Kif5b (kinesin family member 5B): involved in, IEP PMID:9349526
- Eif2b2 (eukaryotic translation initiation factor 2B subunit beta): involved in, IEP PMID:12850562
- Mas1 (MAS1 proto-oncogene, G protein-coupled receptor): involved in, IEP PMID:1521325
- Hsd3b1 (hydroxy-delta-5-steroid dehydrogenase, 3 beta- and steroid delta-isomerase 1): involved in, IEP PMID:21047951
- Slc32a1 (solute carrier family 32 member 1): involved in, IEP PMID:18502731
- Mecp2 (methyl CpG binding protein 2): involved in, IEP PMID:14751287
- Igf1r (insulin-like growth factor 1 receptor): involved in, IEP PMID:22042446
- Hsd17b7 (hydroxysteroid (17-beta) dehydrogenase 7): involved in, IEP PMID:21047951
- Insr (insulin receptor): involved in, IEP PMID:22042446
- Nefm (neurofilament medium chain): involved in, IEP PMID:14620872
- Ptprz1 (protein tyrosine phosphatase, receptor type Z1): involved in, IEP PMID:10906718
- Enpp1 (ectonucleotide pyrophosphatase/phosphodiesterase 1): involved in, IEP PMID:18565716
- Eif2b5 (eukaryotic translation initiation factor 2B subunit epsilon): involved in, IEP PMID:12850562
- Cyp11a1 (cytochrome P450, family 11, subfamily a, polypeptide 1): involved in, IEP PMID:21047951
- Sct (secretin): involved in, ISS; IEA; ISO
- Fgf13 (fibroblast growth factor 13): involved in, ISS; IEA; ISO
- Eif2b4 (eukaryotic translation initiation factor 2B subunit delta): involved in, IEP PMID:12850562
- Grin2a (glutamate ionotropic receptor NMDA type subunit 2A): involved in, IEP PMID:19535712; IEA
- Kdm6b (lysine demethylase 6B): involved in, IDA PMID:23932971
- Ezh2 (enhancer of zeste 2 polycomb repressive complex 2 subunit): involved in, IEP PMID:23932971
- Phlpp2 (PH domain and leucine rich repeat protein phosphatase 2): involved in, IEP PMID:20819118
- Acvr1c (activin A receptor type 1C): involved in, IEP PMID:8940033
- Cyp19a1 (cytochrome P450, family 19, subfamily a, polypeptide 1): involved in, IEP PMID:21047951
- Cyp17a1 (cytochrome P450, family 17, subfamily a, polypeptide 1): involved in, IEP PMID:21047951
- Grin2b (glutamate ionotropic receptor NMDA type subunit 2B): involved in, IEP PMID:19535712; IEA
- Eif2b3 (eukaryotic translation initiation factor 2B subunit gamma): involved in, IEP PMID:12850562
- Nefl (neurofilament light chain): involved in, IEP PMID:14620872
- Anxa3 (annexin A3): involved in, IEP PMID:18493952
- Tent2 (terminal nucleotidyltransferase 2): involved in, IEP PMID:24074826
- Hsd3b2 (hydroxy-delta-5-steroid dehydrogenase, 3 beta- and steroid delta-isomerase 2): involved in, IEP PMID:21047951
- Ran (RAN, member RAS oncogene family): involved in, IEP PMID:18493952
- Chrna5 (cholinergic receptor nicotinic alpha 5 subunit): involved in, IEP PMID:15558717
- Epha5 (EPH receptor A5): involved in, ISS; ISO
- Ezh1 (enhancer of zeste 1 polycomb repressive complex 2 subunit): involved in, IEP PMID:23932971

Genes annotated directly: acts upstream of or within, ISO (48):
- Drd1 (dopamine receptor D1)
- Nr4a3 (nuclear receptor subfamily 4, group A, member 3)
- Gabrb3 (gamma-aminobutyric acid type A receptor subunit beta 3)
- Cdk5 (cyclin-dependent kinase 5)
- Zbtb18 (zinc finger and BTB domain containing 18)
- Cdk5r1 (cyclin-dependent kinase 5 regulatory subunit 1)
- Crk (CRK proto-oncogene, adaptor protein)
- Tp73 (tumor protein p73)
- Uba6 (ubiquitin-like modifier activating enzyme 6)
- Bbs2 (Bardet-Biedl syndrome 2)
- Ptprs (protein tyrosine phosphatase, receptor type, S)
- Lef1 (lymphoid enhancer binding factor 1)
- Wnt3a (Wnt family member 3A)
- Mme (membrane metallo-endopeptidase)
- Pafah1b1 (platelet-activating factor acetylhydrolase 1b, regulatory subunit 1)
- Alk (ALK receptor tyrosine kinase)
- Abcc1 (ATP binding cassette subfamily C member 1)
- Plxna3 (plexin A3)
- Mkks (MKKS centrosomal shuttling protein)
- Nf2 (NF2, moesin-ezrin-radixin like (MERLIN) tumor suppressor)
- Usp9x (ubiquitin specific peptidase 9, X-linked)
- Tsc1 (TSC complex subunit 1)
- Lrp8 (LDL receptor related protein 8)
- Dlx1 (distal-less homeobox 1)
- Zeb2 (zinc finger E-box binding homeobox 2)
- Dlx2 (distal-less homeobox 2)
- Dab1 (DAB adaptor protein 1)
- Gli3 (GLI family zinc finger 3)
- Srf (serum response factor)
- Bbs1 (Bardet-Biedl syndrome 1)
- Lhx5 (LIM homeobox 5)
- Bbs4 (Bardet-Biedl syndrome 4)
- Id4 (inhibitor of DNA binding 4)
- Hdac2 (histone deacetylase 2)
- Elp6 (elongator acetyltransferase complex subunit 6)
- Dcx (doublecortin)
- Atg16l1 (autophagy related 16-like 1)
- Kcnq2 (potassium voltage-gated channel subfamily Q member 2)
- Fbxo41 (F-box protein 41)
- Nkx2-1 (NK2 homeobox 1)
- Ywhae (tyrosine 3-monooxygenase/tryptophan 5-monooxygenase activation protein, epsilon)
- Dclk2 (doublecortin-like kinase 2)
- Cdk5r2 (cyclin-dependent kinase 5 regulatory subunit 2)
- Lmx1a (LIM homeobox transcription factor 1 alpha)
- Hdac1 (histone deacetylase 1)
- Crkl (CRK like proto-oncogene, adaptor protein)
- Xrcc1 (X-ray repair cross complementing 1)
- Bcan (brevican)

Genes annotated directly: involved in, IEA; ISO (6):
Kif14, Ogdh, Reln, Mdk, Uqcrq, Mfsd2a

Genes annotated directly: involved in, ISO (7):
Gsk3b Kcna1 Kirrel3 Nfix Tuba1a Zic1 Zic3

Further genes annotated to more specific terms (26):
Atat1, Bcas2, Bloc1s6, Btg2, Caps2, Csf1r, Emx2, Fezf2, Fxr1, Fxr2, Kif3a, Large1, Lypd6, Mef2c, Neurod1, Neurod6, Nr2e1, Pianp, Pomgnt1, Pomt2, Prox1, Pten, Scn2a, Smo, Tmem108,
Vps13b

Identifier: GO:0021766
Synonyms: hippocampal formation development
Parent terms: is a animal gross anatomical part developmental process; part of pallium development; part of limbic system development
Child terms with annotated genes: ammon gyrus development (1); dentate gyrus development (33); hippocampal interneuron differentiation (2)
